Organism: Homo sapiens
Source: Harmonizome
Significance values for all gene-SNP pairs testing likelihood that SNP affects gene expression

SEMA5A (chr5_9440808_T_G_b38; SNP on Chromosome 5 (Genotype Tissue Expression, rs268533))
MOBP (chr3_39467949_T_C_b38; SNP on Chromosome 3 (Genotype Tissue Expression, rs1768190))
ITPR1 (chr3_4496418_A_G_b38; SNP on Chromosome 3 (Genotype Tissue Expression, rs304070))
PPT1 (chr1_40093481_C_T_b38; SNP on Chromosome 1 (Genotype Tissue Expression, rs4660381))
ZNF322 (chr6_26660260_G_C_b38; SNP on Chromosome 6 (Genotype Tissue Expression, rs2504566))
SLFN5 (chr17_35236100_A_T_b38; SNP on Chromosome 17 (Genotype Tissue Expression, rs7222917))
HLA-DQB2 (chr6_32655706_A_C_b38; SNP on Chromosome 6 (Genotype Tissue Expression, rs9273347))
SETD9 (chr5_56951701_G_T_b38; SNP on Chromosome 5 (Genotype Tissue Expression, rs77112307))
TUBA3E (chr2_130201160_G_A_b38; SNP on Chromosome 2 (Genotype Tissue Expression, rs3863908))
DCHS2 (chr4_154497547_A_G_b38; SNP on Chromosome 4 (Genotype Tissue Expression, rs10030359))
RBFA (chr18_80003701_T_C_b38; SNP on Chromosome 18 (Genotype Tissue Expression, rs11662779))
RNASEL (chr1_182590218_C_T_b38; SNP on Chromosome 1 (Genotype Tissue Expression, rs7534480))
BTBD3 (chr20_11819232_C_T_b38; SNP on Chromosome 20 (Genotype Tissue Expression, rs6078353))
GABRA6 (chr5_161708124_T_G_b38; SNP on Chromosome 5 (Genotype Tissue Expression, rs10155527))
SLC35A1 (chr6_87475668_A_T_b38; SNP on Chromosome 6 (Genotype Tissue Expression, rs2268994))
C10orf53 (chr10_49693892_C_T_b38; SNP on Chromosome 10 (Genotype Tissue Expression, rs1133837))
OR2AT4 (chr11_75109712_T_C_b38; SNP on Chromosome 11 (Genotype Tissue Expression, rs2851080))
RTEL1 (chr20_63687503_G_C_b38; SNP on Chromosome 20 (Genotype Tissue Expression, rs6062490))
MAP3K4-AS1 (chr1_120942758_T_C_b38; SNP on Chromosome 1 (Genotype Tissue Expression, rs1457602258))
HLA-F (chr6_29724845_C_A_b38; SNP on Chromosome 6 (Genotype Tissue Expression, rs2072899))
SNX21 (chr20_45825016_T_C_b38; SNP on Chromosome 20 (Genotype Tissue Expression, rs370237))
NBEAL1 (chr2_203016111_G_A_b38; SNP on Chromosome 2 (Genotype Tissue Expression, rs4675310))
TM4SF19 (chr3_196337292_C_G_b38; SNP on Chromosome 3 (Genotype Tissue Expression, rs67947474))
FBXO27 (chr19_39022056_C_T_b38; SNP on Chromosome 19 (Genotype Tissue Expression, rs12982349))
ACOT7 (chr1_6388934_A_G_b38; SNP on Chromosome 1 (Genotype Tissue Expression, rs56785004))
TXNL4B (chr16_72004823_G_A_b38; SNP on Chromosome 16 (Genotype Tissue Expression, rs28455724))
RALGPS2 (chr1_178672810_T_G_b38; SNP on Chromosome 1 (Genotype Tissue Expression, rs4652309))
COX11 (chr17_54989248_T_C_b38; SNP on Chromosome 17 (Genotype Tissue Expression, rs11869372))
LMAN2L (chr2_96739703_G_A_b38; SNP on Chromosome 2 (Genotype Tissue Expression, rs2271893))
ALOXE3 (chr17_8106013_A_C_b38; SNP on Chromosome 17 (Genotype Tissue Expression, rs7211097))

Collection: GTEx eQTL 2025
